Relations of Homo sapiens TRIM2 in curated interaction databases, through Pathway Commons

TRIM2 interacts with ATP6V1G1 (IntAct/BioGRID) [PMID 30021884]; BCL2L11 (BioGRID) [PMID 21478148]; CDK20 (IntAct/BioGRID) [PMID 26871637]; CIB3 (IntAct/BioGRID) [PMID 25416956, 32296183]; COG3 (IntAct/BioGRID) [PMID 32296183]; CUL3 (BioGRID) [PMID 35563538]; DTNBP1 (BioGRID) [PMID 17043677]; ELAVL1 (BioGRID) [PMID 19322201]; FMR1 (IntAct) [PMID 31413325]; GJB5 (IntAct/BioGRID) [PMID 21988832]; HSP90AA1 (BioGRID) [PMID 22939624]; HSP90AB1 (IntAct) [PMID 22939624]; KCTD7 (IntAct/BioGRID) [PMID 32296183]; KLHL5 (BioGRID) [PMID 33961781]; LCA5 (IntAct/BioGRID) [PMID 26638075]; LRRC8E (IntAct/BioGRID) [PMID 21516116, 32296183, 33961781]; MAPT (IntAct) [PMID 35063084]; MATR3 (IntAct/BioGRID) [PMID 30021884]; MNAT1 (IntAct/BioGRID) [PMID 22493164]; MTRNR2L1 (BioGRID) [PMID 12670303]; NUFIP1 (IntAct/BioGRID) [PMID 26186194, 28514442, 33961781]; OTUB2 (BioGRID) [PMID 23105109]; PDHA1 (BioGRID) [PMID 26344197]; PRNP (IntAct/BioGRID) [PMID 29791485]; SIRPA (IntAct/BioGRID) [PMID 16189514, 25416956, 32296183].
TRIM2 interacts with SNAI1 (BioGRID) [PMID 32536816]; TNFAIP3 (BioGRID) [PMID 23105109]; TNIK (IntAct/BioGRID) [PMID 17043677, 31413325]; TP53 (BioGRID) [PMID 35672760]; TRIM3 (IntAct/BioGRID) [PMID 28514442, 32296183, 33961781, 36481767]; TRIM67 (BioGRID) [PMID 36215168]; TRIM8 (IntAct/BioGRID) [PMID 22493164]; UBAC1 (IntAct/BioGRID) [PMID 21516116, 25416956, 32296183]; UBC (IntAct) [PMID 27107014]; UBE2C (BioGRID) [PMID 36481767]; UBE2D1 (IntAct/BioGRID) [PMID 19549727, 21143188, 36481767]; UBE2D2 (IntAct/BioGRID) [PMID 19549727, 36481767]; UBE2D3 (IntAct/BioGRID) [PMID 19549727, 36481767]; UBE2D4 (IntAct/BioGRID) [PMID 19549727, 36481767]; UBE2E1 (IntAct/BioGRID) [PMID 19549727, 36481767]; UBE2E2 (IntAct/BioGRID) [PMID 19549727, 36481767]; UBE2E3 (IntAct/BioGRID) [PMID 19549727]; UBE2F (BioGRID) [PMID 36481767]; UBE2G1 (BioGRID) [PMID 36481767]; UBE2H (IntAct/BioGRID) [PMID 19549727]; UBE2K (IntAct/BioGRID) [PMID 19549727, 32814053]; UBE2N (BioGRID) [PMID 36481767]; UBE2U (IntAct/BioGRID) [PMID 19690564]; UBE2W (IntAct/BioGRID) [PMID 19549727, 36481767]; VIRMA (BioGRID) [PMID 29507755].